Organism: Mus musculus
Source: Mouse Genome Informatics, Mammalian Phenotype annotations of single-gene genotypes

Genes whose perturbation gives this phenotype (1):
- Sox10 (SRY (sex determining region Y)-box 10): Sox10<tm3(Sox8)Weg>/Sox10<tm3(Sox8)Weg> PMID:16790476

Phenotype: increased vagal neural crest cell apoptosis
increased number of vagal neural crest cells (NCCs) undergoing programmed cell death
Identifier: MP:0013009
Synonyms: increased post-otic NCC apoptosis; increased post-otic neural crest cell apoptosis; increased vagal NCC apoptosis
Parent terms: is a increased neural crest cell apoptosis
